C-terminal protein amino acid modification (GO:0018410)
Caenorhabditis elegans, WormEnrichr library Coexpression Predicted GO Biological Process 2018

Set type: genes predicted for the term from their co-expression with genes already linked to it

Genes (108):
apc-11, arch-1, arf-1, ari-1.2, arv-1, arx-7, asd-1, ash-2, atg-5, baf-1, bir-1, blos-1, blos-4, brc-1, bud-31, cdl-1, cdt-1, cfap-20, cfim-1, cic-1, cks-1, copz-1, cpsf-4, cyb-1, cyn-10,
dhhc-1, dpff-1, dpy-30, dscc-1, ekl-4, elof-1, F22B5.10, F26D11.1, F49C12.11, F54E7.9, fndc-1, gfl-1, gnrr-2, gut-2, hel-1, his-72, hlh-14, hlh-2, hmg-1.2, hpl-1, hsb-1, kbp-2, kin-10, lgg-1, lin-37,
lin-53, lin-54, lsm-1, lsm-3, lsy-2, mag-1, mdf-2, mdt-10, mdt-18, memb-1, mif-3, mig-2, mis-12, mrg-1, mut-16, mvb-12, nfyb-1, npp-18, nyn-2, pbrm-1, pcn-1, pen-2, phip-1, pigu-1, pmlr-1,
R04A9.7, rbm-22, rfc-3, rnp-1, rnp-2, rnp-4, rpb-7, rpb-9, rsp-2, rsp-4, rsp-6, sam-4, set-1, sex-1, sftb-6, sms-2, snfc-5, snr-1, snr-3, snrp-3, snu-13, sorf-1, spcs-2, ssup-72, swan-1,
taf-10, ubc-16, ubc-3, ung-1, vhl-1, vps-28, W09G3.8, Y39B6A.3
